microRNA set: GCGAGCG
Species: Mus musculus
Database: miEAA, miRBase Seed family mature

microRNAs (1):
- mmu-miR-8101
